Organism: Caenorhabditis elegans
Source: WormCat

Genes (67):
- obr-4 (Oxysterol-binding protein)
- H41C03.1 (CRAL-TRIO domain-containing protein)
- far-8 (Fatty Acid/Retinol binding protein)
- melo-1 (Periphilin-1 C-terminal domain-containing protein;RRM domain-containing protein)
- F07F6.7 (Apolipoprotein L, 1)
- nex-3 (Annexin)
- nrf-5 (Nose resistant to fluoxetine protein 5)
- nex-2 (Annexin)
- lrp-2 (EGF-like domain-containing protein)
- F01G10.10 (BPI2 domain-containing protein)
- Y34D9A.8 (Conserved plasma membrane protein;Low-density lipoprotein receptor domain class A;uncharacterized protein)
- lbp-1 (Fatty acid-binding protein homolog 1)
- T19C3.5 (LBP/BPI/CETP family protein)
- gldi-2 (EGF-like domain-containing protein)
- vit-1 (Vitellogenin-1)
- Y69E1A.5 (Phosphatidylethanolamine-binding protein)
- cert-1 (Ceramide transfer protein)
- rme-2 (EGF-like domain-containing protein)
- vit-3 (Vitellogenin-3)
- lbp-4 (Fatty acid-binding protein homolog 4)
- far-5 (Fatty-acid and retinol-binding protein 1)
- far-3 (Fatty-acid and retinol-binding protein 1)
- esyt-2 (C2 domain-containing protein)
- ghi-1 (Glycoprotein Hormone (FLR-2) Interacting protein)
- ncr-2 (NPC intracellular cholesterol transporter 1 homolog 2)
- C15C8.4 (Alpha-2-macroglobulin RAP C-terminal domain-containing protein)
- egg-2 (LDL receptor repeat-containing protein egg-2)
- K02D3.2 (START domain-containing protein)
- T03F7.7 (CRAL-TRIO domain-containing protein)
- F20G2.3 (CRAL-TRIO domain-containing protein)
- lbp-3 (Cytosolic fatty-acid binding proteins domain-containing protein;Fatty acid-binding protein homolog 3)
- lbp-8 (Fatty acid-binding protein homolog 8)
- lrp-1 (Low-density lipoprotein receptor-related protein)
- far-4 (DUF148 domain-containing protein)
- vit-5 (Vitellogenin-5)
- nra-1 (Nicotinic receptor-associated protein 1)
- far-2 (Fatty-acid and retinol-binding protein 2)
- far-7 (Fatty Acid/Retinol binding protein)
- lbp-9 (Cytosolic fatty-acid binding proteins domain-containing protein;Fatty acid-binding protein homolog 9)
- npa-1 (Polyprotein allergen nematode domain-containing protein)
- F14B4.1 (EGF-like domain-containing protein)
- lid-1 (AB hydrolase-1 domain-containing protein;Abhydrolase domain-containing protein lid-1)
- vit-4 (Vitellogenin-4)
- tag-296 (Glycolipid transfer protein domain-containing protein)
- dsc-4 (Microsomal triglyceride transfer protein homolog)
- tag-340 (START domain-containing protein)
- vit-6 (Vitellogenin-6)
- far-1 (Fatty-acid and retinol-binding protein 1)
- egg-1 (LDL receptor repeat-containing protein egg-1)
- C07G3.10 (Fatty-acid and retinol-binding protein 1)
- F07F6.8 (Apolipoprotein L3-like)
- lbp-6 (Fatty acid-binding protein homolog 6)
- vit-2 (Vitellogenin-2)
- T23G5.2 (CRAL-TRIO domain-containing protein T23G5.2)
- nex-4 (Annexin)
- cgr-1 (CRAL-TRIO domain-containing protein)
- perm-5 (PERMeable eggshell)
- strt-7 (Phosphatidylcholine transfer protein)
- lbp-2 (Fatty acid-binding protein homolog 2)
- Y17D7B.2 (Sulfotransfer_1 domain-containing protein)
- F40A3.3 (Phosphatidylethanolamine-binding protein;Phosphatidylethanolamine-binding protein homolog F40A3.3)
- lbp-5 (Fatty acid-binding protein homolog 5)
- F54H5.14 (Lipid-binding serum glycoprotein C-terminal domain-containing protein)
- plin-1 (Perilipin-1 homolog)
- far-6 (Fatty-acid and retinol-binding protein 1)
- lipt-1 (BPL/LPL catalytic domain-containing protein)
- lbp-7 (Fatty acid-binding protein homolog 7)

Category: Metabolism: lipid: binding
